Organism: Homo sapiens
Source: Harmonizome
Significance values for all gene-SNP pairs testing likelihood that SNP affects gene expression

chr19_54593456_T_G_b38: LILRA1
  SNP on Chromosome 19 (Genotype Tissue Expression, rs28706562)
chr5_82079516_A_C_b38: ATG10
  SNP on Chromosome 5 (Genotype Tissue Expression, rs144580806)
chr6_32620279_C_T_b38: HLA-DRB1
  SNP on Chromosome 6 (Genotype Tissue Expression, rs9271432)
chr17_78538697_T_C_b38: DNAH17
  SNP on Chromosome 17 (Genotype Tissue Expression, rs8072405)
chr22_30446333_C_T_b38: SEC14L3
  SNP on Chromosome 22 (Genotype Tissue Expression, rs1465222)
chr2_86152990_G_A_b38: IMMT
  SNP on Chromosome 2 (Genotype Tissue Expression, rs6731535)
chr12_20320824_C_A_b38: PDE3A
  SNP on Chromosome 12 (Genotype Tissue Expression, rs7134375)
chr17_10311311_C_T_b38: MYH13
  SNP on Chromosome 17 (Genotype Tissue Expression, rs2074867)
chr6_3263496_A_G_b38: PSMG4
  SNP on Chromosome 6 (Genotype Tissue Expression, rs13215787)
chr1_28222417_C_T_b38: ATP5IF1
  SNP on Chromosome 1 (Genotype Tissue Expression, rs521587)
chr13_110521350_G_C_b38: RAB20
  SNP on Chromosome 13 (Genotype Tissue Expression, rs4773203)
chr17_64449110_T_G_b38: MILR1
  SNP on Chromosome 17 (Genotype Tissue Expression, rs8071835)
chr5_33824985_G_A_b38: ADAMTS12, RXFP3
  SNP on Chromosome 5 (Genotype Tissue Expression, rs4866387)
chr8_66466556_A_ACTG_b38: VXN
  SNP on Chromosome 8 (Genotype Tissue Expression, rs370477731)
chr4_145617075_T_C_b38: MMAA
  SNP on Chromosome 4 (Genotype Tissue Expression, rs72946791)
chr17_46265628_C_T_b38: LRRC37A2
  SNP on Chromosome 17 (Genotype Tissue Expression, rs62071573)
chr3_194656983_C_T_b38: LSG1
  SNP on Chromosome 3 (Genotype Tissue Expression, rs112097663)
chr9_131690577_C_T_b38: RAPGEF1
  SNP on Chromosome 9 (Genotype Tissue Expression, rs61530242)
chr4_39444929_G_A_b38: RPL9
  SNP on Chromosome 4 (Genotype Tissue Expression, rs1458255)
chr9_127434258_C_T_b38: RPL12
  SNP on Chromosome 9 (Genotype Tissue Expression, rs10987650)
chr2_105067789_T_C_b38: MRPS9
  SNP on Chromosome 2 (Genotype Tissue Expression, rs11897155)
chr6_42211649_G_C_b38: MRPS10
  SNP on Chromosome 6 (Genotype Tissue Expression, rs4714582)
chr5_54628654_C_G_b38: SNX18
  SNP on Chromosome 5 (Genotype Tissue Expression, rs16883164)
chr6_158236608_C_CCTAAGA_b38: TULP4
  SNP on Chromosome 6 (Genotype Tissue Expression, rs77096250)
chr15_41554978_T_G_b38: ITPKA, TYRO3
  SNP on Chromosome 15 (Genotype Tissue Expression, rs9944249)
chr14_75005099_C_T_b38: EIF2B2
  SNP on Chromosome 14 (Genotype Tissue Expression, rs12894419)
chr1_66675594_C_T_b38: SGIP1
  SNP on Chromosome 1 (Genotype Tissue Expression, rs12402709)
chr16_57427812_T_C_b38: CIAPIN1
  SNP on Chromosome 16 (Genotype Tissue Expression, rs190108)
chr19_43798914_C_G_b38: KCNN4, LYPD5
  SNP on Chromosome 19 (Genotype Tissue Expression, rs11547806)
chr19_17330679_C_T_b38: ABHD8
  SNP on Chromosome 19 (Genotype Tissue Expression, rs1529482)

Collection: GTEx eQTL 2025
